# nuclear receptor-mediated mineralocorticoid signaling pathway

Organism: Rattus norvegicus
Source: Gene Ontology annotations
Aspect: biological process
Evidence codes: IMP mutant phenotype

A nuclear receptor-mediated signaling pathway initiated by a mineralocorticoid binding to an intracellular receptor of the nuclear receptor protein family, and ending with regulation of a downstream cellular process, e.g. transcription.

Genes annotated directly (1):
- Jak2 (Janus kinase 2): involved in, IMP PMID:15932931

Identifier: GO:0031959
Synonyms: intracellular mineralocorticoid receptor signaling pathway
Parent terms: is a nuclear receptor-mediated corticosteroid signaling pathway
